Organism: Homo sapiens
Source: miEAA, miRTarBase mature

microRNAs (2):
hsa-miR-615-3p, hsa-miR-148b-3p

microRNA set: APBA2
